GO term: glycine metabolic process
Species: Xenopus tropicalis
Database: Gene Ontology annotations
Description: The chemical reactions and pathways involving glycine, aminoethanoic acid.
Identifier: GO:0006544
Synonyms: glycine metabolism
Parent terms: is a proteinogenic amino acid metabolic process
Child terms with annotated genes: glycine biosynthetic process (3); glycine catabolic process (5)
Aspect: biological process
Evidence codes: IEA electronic annotation

Genes annotated directly (1):
- gldc (glycine decarboxylase): acts upstream of or within, IEA

Further genes annotated to more specific terms (7):
- dmgdh (dimethylglycine dehydrogenase)
- sardh (sarcosine dehydrogenase)
- amt (aminomethyltransferase)
- gcsh (glycine cleavage system protein H (aminomethyl carrier))
- shmt1 (serine hydroxymethyltransferase 1 (soluble))
- shmt2 (serine hydroxymethyltransferase 2 (mitochondrial))
- agxt (alanine--glyoxylate and serine-- pyruvate aminotransferase)
